Organism: Xenopus laevis
Source: Alliance of Genome Resources disease annotations
Evidence codes: IEA electronic annotation

Associated genes (2):
- gpc3.S (glypican 3 S homeolog): marker via orthology, IEA based on GPC3 (Hsa)
- gpc3.L (glypican 3 L homeolog): marker via orthology, IEA based on GPC3 (Hsa)

Disease: placental site trophoblastic tumor
A choriocarcinoma that is characterized by low beta-hCG levels and arises from neoplastic transformation of intermediate trophoblastic cells.
Identifier: DOID:3596
Synonyms: placental-site gestational trophoblastic neoplasm; placental-site trophoblastic tumors; placental site trophoblastic tumour; placental trophoblastic tumor; placental trophoblastic tumors
Parent terms: is a choriocarcinoma
